Organism: Arabidopsis thaliana
Source: Gene Ontology annotations
Aspect: cellular component
Evidence codes: IBA biological aspect of ancestor; IEA electronic annotation

Genes annotated directly (1):
- THO7 (Tho complex subunit 7/Mft1p): part of, IEA; IBA

Genes annotated directly: part of, IBA (4):
- TEX1 (Transducin/WD40 repeat-like superfamily protein)
- THO1 (nuclear matrix protein-like protein)
- THO2 (THO2)
- THO5 (THO complex, subunit 5)

GO term: THO complex part of transcription export complex
The THO complex when it is part of the TREX (TRanscription EXport) complex that is involved in coupling transcription to export of mRNAs to the cytoplasm. In S. cerevisiae, it is composed of four subunits: Hpr1, Tho2, Thp1, and Mft1, while the human complex is composed of 7 subunits.
Identifier: GO:0000445
Synonyms: THO complex part of TREX complex
Parent terms: is a THO complex; part of transcription export complex
